Organism: Homo sapiens
Source: ChEA3, Enrichr query co-occurrence library
Content: the 300 genes that most often appear with the factor in gene lists submitted for enrichment analysis

Co-occurring genes (298):
EGR1, AHSA2P, PDPK1, HOOK2, NCOA3, COLEC11, ZNF83, PXDN, PNISR, LUC7L3, WSB1, ZNF91, GOLGA8A, TTC14, HNRNPU, HHAT, MELTF, BHLHE40, HOOK1, ITM2C, PIGU, ANKRD36, TXNIP, LENG8, RSRP1,
MALAT1, MCM2, ZNF302, LCOR, LRIG1, ZKSCAN1, EFHC1, NKTR, FOS, SMIM29, CREBRF, GOLGA8B, PGF, ZNF700, AURKB, TRAF5, ZFP14, BAZ2B, DMTF1, PCDHB16, SGK3, DDIT4, FADS1, CTDSP2, XAF1,
ZFP90, DDX17, KLHL24, VEGFA, PLPPR3, CFLAR, CHD6, PKN1, ZFP62, NRBP2, ZNF594, ZNF266, GNPDA1, CLK4, ZBTB20, NFKBIZ, NEAT1, ZNF248, N4BP2L2, RBM6, NLRP4, ARRDC3, KHDC4, BCL6, NBPF1,
ZNF652, POLR1G, ZNF84, ZNF117, CYBRD1, PRKCSH, ZNF292, ZNF160, RNPC3, OGT, SERPINB8, ZNF789, HECA, PSD3, ARGLU1, SGK1, ACCS, ANKRD36B, FZD9, ZNF493, ZNF33B, ATOSA, GPNMB, CELSR1, RNF213,
POLI, CCN2, DDR2, CHD9, ZNF711, CBX7, ZNF606, PCMTD1, PPP1R3E, TIA1, CAPRIN2, CREBZF, PGGHG, BBX, MXI1, IFI6, ZC3H6, CXCL10, SYTL2, GABBR1, MDM4, CCNL2, RHOBTB3, PCMTD2, CBFA2T2,
THBS1, RIGI, AGO4, SLC2A3, ZMAT1, ZNF331, PLEKHA1, TP53INP1, FN1, ENO2, FEM1C, CDKN1A, PAG1, RORA, ABCB1, PILRB, ARHGAP42, PGAP1, RBM5, DPYSL2, ANKRD12, DUSP5, ZNF605, MEGF6, TGFBR3,
BBS2, NFAT5, ERAP2, RESF1, NINL, TET2, HIP1, NFE2L3, HOOK3, ATM, TRIB2, PNN, METTL3, SENP7, YPEL1, BTAF1, CCDC191, ZNF862, ZNF439, POLR1B, SLC7A11, ABCA1, SORL1, NPHP3, ST3GAL1,
CCDC14, WDR27, KLF4, IGF1R, FGFR1, ZNF337, PTP4A3, CDKN2AIP, ADM, ANK3, ZNF37A, AUTS2, CHEK2, ASNS, ZFC3H1, BCL11A, ABCA5, BRWD1, NEURL1B, ZNF589, NIBAN1, TRIM45, RUFY3, FOXP1, PAPLN,
TRIM52, VPS13A, ZNF566, ATG16L2, TET1, BCL11B, OSER1, ZNF431, KLF12, AKT3, PRNP, ZMAT3, NEXN, ZRANB2, DDOST, MLF2, ARID5B, ZNF529, SAMD9, PHC3, EEIG2, CPA4, INPP4B, SLC7A5, TPM1,
VCAN, SORBS1, ZNF33A, ZNF559, RNF207, C1RL, SMAD5, ZNF704, TSPYL2, SLC39A10, FNBP1, PATJ, NLRP6, APOLD1, PLEKHA2, JMY, KLF6, BTN3A3, IFIT3, KANSL1L, GSDMB, SLC16A14, BCL2L11, EFNA1, LPAR1,
UBN2, NAV2, EPM2AIP1, PIK3R1, MAP3K1, SLC38A2, DENND11, CXCR4, MGAT4A, CCN1, MAP4K5, CCNG2, TARBP1, DIS3L, DDIT3, MBTD1, MTR, KCTD12, NRIP1, DUSP12, SETBP1, BMPR2, PBX1, PAQR8, L3MBTL1,
BIRC3, TSC22D3, BPTF, IER3, NABP1, LIMCH1, ARRDC4, F2R, CSAD, IFIT1, ZNF397, TIMP2, PLAG1, TMEM116, DLEC1, IL7R, ADD3, ZNF558, ZNF780B, ATP1B1, RALGDS, STX16, RBM12B

Transcription factor: ZNF514 (zinc finger protein 514)
